cheilitis
Mus musculus, Alliance of Genome Resources disease annotations

A lip disease characterized by the inflammation of the lips; which may include the perioral skin, the vermilion border and the labial mucosa.

Identifier: DOID:1762
Synonyms: cheilitides
Parent terms: is a lip disease
Child terms with annotated genes: PLACK syndrome (1); Melkersson-Rosenthal syndrome (11)
Evidence codes: IEA electronic annotation

Associated genes (1):
- Il10 (interleukin 10): marker via orthology, IEA based on IL10 (Hsa)

Further genes annotated to more specific terms (12):
- Cast (calpastatin)
- H2-D1 (histocompatibility 2, D region locus 1)
- H2-K1 (histocompatibility 2, K1, K region)
- H2-L (histocompatibility 2, D region locus L)
- H2-Q1 (histocompatibility 2, Q region locus 1)
- H2-Q10 (histocompatibility 2, Q region locus 10)
- H2-Q2 (histocompatibility 2, Q region locus 2)
- H2-Q4 (histocompatibility 2, Q region locus 4)
- H2-Q6 (histocompatibility 2, Q region locus 6)
- H2-Q7 (histocompatibility 2, Q region locus 7)
- H2-Q8 (histocompatibility 2, Q region locus 8)
- H2-T23 (histocompatibility 2, T region locus 23)
